Organism: Mus musculus
Source: Gene Ontology annotations
Aspect: biological process
Evidence codes: IEA electronic annotation; ISO sequence orthology

Genes annotated directly (2):
- Gas6 (growth arrest specific 6): involved in, IEA; ISO
- Igf1 (insulin-like growth factor 1): involved in, ISO

GO term: negative regulation of oligodendrocyte apoptotic process
Any process that stops, prevents or reduces the frequency, rate or extent of oligodendrocyte apoptotic process.
Identifier: GO:1900142
Synonyms: down regulation of oligodendrocyte apoptotic process; down-regulation of oligodendrocyte apoptotic process; downregulation of oligodendrocyte apoptotic process
Parent terms: is a negative regulation of glial cell apoptotic process; is a regulation of oligodendrocyte apoptotic process
Regulates: negatively regulates oligodendrocyte apoptotic process
